Disease: carotid artery thrombosis
Species: Drosophila melanogaster
Database: Alliance of Genome Resources disease annotations
Description: Blood clot formation in any part of the CAROTID ARTERIES. This may produce CAROTID STENOSIS or occlusion of the vessel, leading to TRANSIENT ISCHEMIC ATTACK; CEREBRAL INFARCTION; or AMAUROSIS FUGAX.
Identifier: DOID:3410
Synonyms: carotid artery thromboses; Carotid Thrombosis; Common Carotid Artery Thrombosis; External Carotid Artery Thrombosis; internal carotid artery thrombosis
Parent terms: is a carotid artery disease; is a intracranial thrombosis
Evidence codes: IEA electronic annotation

Associated genes (2):
- CG34355 (uncharacterized protein): implicated via orthology, IEA based on THBD (Hsa)
- knk (knickkopf): implicated via orthology, IEA based on THBD (Hsa)
